response to acidic pH
Canis lupus familiaris, Gene Ontology annotations

Any process that results in a change in state or activity of a cell or an organism (in terms of movement, secretion, enzyme production, gene expression, etc.) as a result of a pH stimulus with pH < 7. pH is a measure of the acidity or basicity of an aqueous solution.

Identifier: GO:0010447
Parent terms: is a response to pH
Child terms with annotated genes: cellular response to acidic pH (13)
Aspect: biological process
Evidence codes: IEA electronic annotation

Genes annotated directly: involved in, IEA (6):
- SLC9A1 (solute carrier family 9 member A1)
- GPR151 (G protein-coupled receptor 151)
- GPR65 (G protein-coupled receptor 65)
- LGMN (legumain)
- GPR4 (G protein-coupled receptor 4)
- CTSS (cathepsin S)

Further genes annotated to more specific terms (10):
- GNAQ (G protein subunit alpha q)
- SCNN1G (sodium channel epithelial 1 subunit gamma)
- KCNK9 (potassium two pore domain channel subfamily K member 9)
- KCNK4 (potassium two pore domain channel subfamily K member 4)
- GPR68 (G protein-coupled receptor 68)
- PKD2L1 (polycystin 2 like 1, transient receptor potential cation channel)
- TRPV1 (transient receptor potential cation channel subfamily V member 1)
- KCNK3 (potassium two pore domain channel subfamily K member 3)
- SCNN1A (sodium channel epithelial 1 subunit alpha)
- SCNN1B (sodium channel epithelial 1 subunit beta)
